Organism: Mus musculus
Source: Gene Ontology annotations
Aspect: biological process
Evidence codes: IMP mutant phenotype

Genes annotated directly (3):
- Mthfd1l (methylenetetrahydrofolate dehydrogenase (NADP+ dependent) 1-like): involved in, IMP PMID:23267094
- Mthfd2 (methylenetetrahydrofolate dehydrogenase (NAD+ dependent), methenyltetrahydrofolate cyclohydrolase): involved in, IMP PMID:23267094
- Shmt2 (serine hydroxymethyltransferase 2 (mitochondrial)): involved in, IMP PMID:23267094

GO term: formate biosynthetic process
The chemical reactions and pathways resulting in the formation of formate, also known as methanoate, the anion HCOO- derived from methanoic (formic) acid.
Identifier: GO:0015943
Synonyms: formate anabolism; formate biosynthesis; formate formation; formate synthesis; formic acid biosynthesis; formic acid biosynthetic process
Parent terms: is a formate metabolic process; is a monocarboxylic acid biosynthetic process
